response to interleukin-15 (GO:0070672)
Homo sapiens, miEAA, GO Annotations indirect mature

microRNAs (12):
hsa-miR-198, hsa-miR-29b-1-5p, hsa-miR-335-5p, hsa-miR-3620-3p, hsa-miR-4292, hsa-miR-4793-3p, hsa-miR-504-5p, hsa-miR-555, hsa-miR-6742-3p, hsa-miR-6791-5p, hsa-miR-6861-5p, hsa-miR-7703
